microRNA set: localization (GO:0051179)
Species: Mus musculus
Database: miEAA, GO Annotations indirect mature

microRNAs (108):
mmu-miR-223-3p, mmu-miR-205-5p, mmu-miR-708-5p, mmu-miR-374b-5p, mmu-miR-410-3p, mmu-miR-19a-3p, mmu-miR-298-5p, mmu-miR-1199-5p, mmu-miR-466d-5p, mmu-miR-433-3p, mmu-miR-466l-3p, mmu-miR-5101, mmu-miR-466k, mmu-miR-466n-5p, mmu-miR-466f-5p, mmu-miR-344e-3p, mmu-miR-3082-5p, mmu-miR-182-5p, mmu-miR-1949, mmu-miR-1955-3p, mmu-miR-297c-5p, mmu-miR-21a-3p, mmu-miR-34c-5p, mmu-miR-28a-5p, mmu-miR-743b-3p,
mmu-miR-34a-5p, mmu-miR-466m-5p, mmu-miR-152-3p, mmu-miR-7a-2-3p, mmu-miR-19b-3p, mmu-miR-758-3p, mmu-miR-669m-5p, mmu-miR-7b-5p, mmu-miR-1946b, mmu-miR-146a-5p, mmu-miR-26b-5p, mmu-miR-297a-5p, mmu-miR-568, mmu-miR-344d-3p, mmu-miR-30c-5p, mmu-miR-214-3p, mmu-miR-301a-3p, mmu-miR-466h-5p, mmu-miR-1192, mmu-miR-687, mmu-miR-30a-5p, mmu-miR-3105-5p, mmu-miR-692, mmu-miR-207, mmu-miR-20a-5p,
mmu-miR-466l-5p, mmu-miR-184-3p, mmu-miR-466i-5p, mmu-miR-495-3p, mmu-miR-704, mmu-miR-449b, mmu-miR-148a-3p, mmu-miR-486a-5p, mmu-miR-21a-5p, mmu-miR-466j, mmu-miR-449a-5p, mmu-miR-155-5p, mmu-miR-338-3p, mmu-miR-217-5p, mmu-miR-1843a-5p, mmu-miR-144-3p, mmu-miR-503-5p, mmu-miR-324-3p, mmu-miR-743a-3p, mmu-miR-7a-1-3p, mmu-miR-335-3p, mmu-miR-34b-5p, mmu-miR-449c-5p, mmu-miR-696, mmu-miR-466q,
mmu-miR-3089-5p, mmu-miR-1195, mmu-miR-369-3p, mmu-miR-96-5p, mmu-miR-297b-5p, mmu-miR-124-3p, mmu-miR-181a-5p, mmu-miR-146b-5p, mmu-miR-340-5p, mmu-miR-9-5p, mmu-miR-23a-5p, mmu-miR-425-5p, mmu-miR-709, mmu-miR-494-3p, mmu-miR-362-5p, mmu-miR-18a-5p, mmu-miR-365-3p, mmu-miR-3088-3p, mmu-miR-129-5p, mmu-miR-3473a, mmu-miR-1903, mmu-miR-1946a, mmu-miR-665-3p, mmu-miR-546, mmu-miR-499-5p,
mmu-miR-15a-5p, mmu-miR-17-5p, mmu-miR-221-3p, mmu-miR-450b-3p, mmu-miR-26a-5p, mmu-miR-216a-5p, mmu-miR-296-5p, mmu-miR-222-3p
